Organism: Mus musculus
Source: Enrichr library MGI Mammalian Phenotype Level 4 2024
Set type: genes associated with a phenotype
Resource: http://www.informatics.jax.org/

Genes (37):
Adamts1, Bmi1, Ccs, Cdk6, Crybb2, Csf1, Dazap1, Fads2, Fanca, Fancd2, Fancm, Foxo3, Ghr, Gja1, Gnrhr, Hmmr, Hsf2, Inhba, Kpna1, Lats1, Lepr, Meiosin, Nr2c2, Prkaa1, Rad21l,
Rspo1, Selenbp1, Smc1b, Sod1, Spo11, Stk35, Syce1, Ubb, Zcchc8, Zcwpw1, Zfx, Zglp1

Gene list: Decreased Mature Ovarian Follicle Number MP:0002682
